Set: EZR
Species: Homo sapiens
Database: Harmonizome dataset NURSA Protein-Protein Interactions
Description: ezrin. The cytoplasmic peripheral membrane protein encoded by this gene functions as a protein-tyrosine kinase substrate in microvilli. As a member of the ERM protein family, this protein serves as an intermediate between the plasma membrane and the actin cytoskeleton. This protein plays a key role in cell surface structure adhesion, migration and organization, and it has been implicated in various human cancers. A pseudogene located on chromosome 3 has been identified for this gene. Alternatively spliced variants have also been described for this gene. [provided by RefSeq, Jul 2008] (NCBI Entrez Gene Database, 7430)
Link: http://www.ncbi.nlm.nih.gov/gene/7430
Set type: interacting protein
Association: protein-protein associations by co-occurrence of proteins in complexes recovered using IP-MS
Measurement: protein complex by immuno-precipitation followed by mass spectrometry

Genes (3):
- PGAM5 (PGAM family member 5, mitochondrial serine/threonine protein phosphatase)
- MNX1 (motor neuron and pancreas homeobox 1)
- PEBP1 (phosphatidylethanolamine binding protein 1)
